Organism: Danio rerio
Source: Gene Ontology annotations
Aspect: biological process
Evidence codes: IBA biological aspect of ancestor

Genes annotated directly (2):
- nags (N-acetylglutamate synthase): involved in, IBA
- dglucy (D-glutamate cyclase): involved in, IBA

Further genes annotated to more specific terms (2):
- gad2
- pnpo (pyridoxamine 5'-phosphate oxidase)

GO term: glutamate metabolic process
The chemical reactions and pathways involving glutamate, the anion of 2-aminopentanedioic acid.
Identifier: GO:0006536
Synonyms: glutamate metabolism; glutamic acid metabolic process; glutamic acid metabolism
Parent terms: is a amino acid metabolic process; is a dicarboxylic acid metabolic process
Child terms with annotated genes: GABA shunt (1); L-glutamate biosynthetic process (1)
